GO term: sulfotransferase activity
Species: Escherichia coli K-12
Database: Gene Ontology annotations
Description: Catalysis of the transfer of a sulfate group from 3'-phosphoadenosine 5'-phosphosulfate to the hydroxyl group of an acceptor, producing the sulfated derivative and 3'-phosphoadenosine 5'-phosphate.
Identifier: GO:0008146
Synonyms: sulphotransferase activity
Parent terms: is a transferase activity, transferring sulphur-containing groups
Aspect: molecular function
Evidence codes: IBA biological aspect of ancestor

Genes annotated directly (2):
- thiF (sulfur carrier protein ThiS adenylyltransferase): enables, IBA
- moeB (molybdopterin-synthase adenylyltransferase): enables, IBA
